Organism: Homo sapiens
Source: miEAA, GO Annotations indirect mature

microRNAs (189):
hsa-miR-15b-5p, hsa-miR-449b-5p, hsa-miR-1-5p, hsa-miR-504-5p, hsa-miR-6761-5p, hsa-miR-211-5p, hsa-miR-6757-3p, hsa-miR-191-5p, hsa-miR-20b-5p, hsa-miR-221-3p, hsa-miR-371a-5p, hsa-miR-3928-3p, hsa-miR-1179, hsa-miR-187-5p, hsa-miR-4714-5p, hsa-miR-195-5p, hsa-miR-4750-3p, hsa-miR-34a-3p, hsa-miR-183-3p, hsa-let-7a-5p, hsa-miR-4647, hsa-miR-7157-5p, hsa-miR-7849-3p, hsa-miR-513c-3p, hsa-miR-548k,
hsa-miR-491-5p, hsa-miR-8064, hsa-miR-424-5p, hsa-miR-449a, hsa-miR-7847-3p, hsa-miR-2682-5p, hsa-miR-185-5p, hsa-miR-4753-5p, hsa-miR-607, hsa-miR-6515-3p, hsa-miR-107, hsa-miR-6821-3p, hsa-miR-1298-5p, hsa-miR-329-3p, hsa-miR-373-5p, hsa-miR-301b-5p, hsa-miR-103a-3p, hsa-miR-501-3p, hsa-miR-491-3p, hsa-miR-616-5p, hsa-miR-320a-3p, hsa-miR-145-5p, hsa-miR-513a-3p, hsa-miR-26b-5p, hsa-miR-34b-5p,
hsa-miR-892b, hsa-miR-6716-3p, hsa-miR-500b-3p, hsa-miR-3606-3p, hsa-miR-3671, hsa-miR-26a-5p, hsa-miR-891a-3p, hsa-miR-4657, hsa-miR-34b-3p, hsa-miR-6868-5p, hsa-miR-6132, hsa-miR-548av-5p, hsa-miR-494-3p, hsa-miR-155-3p, hsa-miR-3138, hsa-miR-561-5p, hsa-miR-3688-5p, hsa-miR-2054, hsa-miR-378a-3p, hsa-miR-302f, hsa-miR-6782-3p, hsa-miR-767-5p, hsa-miR-6894-5p, hsa-miR-670-3p, hsa-miR-7853-5p,
hsa-miR-302d-5p, hsa-miR-3663-3p, hsa-miR-5197-5p, hsa-miR-624-5p, hsa-miR-6836-5p, hsa-miR-1266-3p, hsa-miR-885-3p, hsa-miR-137-3p, hsa-miR-16-5p, hsa-miR-4534, hsa-miR-362-3p, hsa-miR-3685, hsa-miR-342-3p, hsa-miR-222-3p, hsa-miR-1236-3p, hsa-miR-3613-5p, hsa-miR-216b-5p, hsa-miR-502-3p, hsa-miR-765, hsa-miR-548c-3p, hsa-miR-5587-5p, hsa-miR-4310, hsa-miR-761, hsa-miR-195-3p, hsa-miR-34c-5p,
hsa-miR-3619-5p, hsa-miR-942-5p, hsa-miR-147a, hsa-miR-371b-5p, hsa-miR-4426, hsa-miR-7855-5p, hsa-miR-8054, hsa-miR-302c-5p, hsa-miR-541-5p, hsa-miR-1972, hsa-miR-644a, hsa-miR-4256, hsa-miR-646, hsa-miR-105-5p, hsa-miR-301a-5p, hsa-miR-7154-3p, hsa-miR-6809-3p, hsa-miR-214-3p, hsa-miR-29c-3p, hsa-miR-5091, hsa-miR-498-5p, hsa-miR-205-5p, hsa-miR-4326, hsa-miR-140-3p, hsa-miR-4761-5p,
hsa-miR-4693-3p, hsa-miR-3130-5p, hsa-miR-4753-3p, hsa-miR-219a-2-3p, hsa-miR-615-3p, hsa-miR-6838-5p, hsa-miR-452-5p, hsa-miR-621, hsa-miR-548v, hsa-miR-15a-5p, hsa-miR-29a-3p, hsa-miR-922, hsa-miR-218-5p, hsa-miR-5682, hsa-miR-4680-3p, hsa-miR-129-5p, hsa-miR-21-5p, hsa-miR-200a-3p, hsa-miR-3941, hsa-miR-302b-5p, hsa-miR-8082, hsa-miR-4491, hsa-miR-1303, hsa-miR-3911, hsa-miR-3922-5p,
hsa-miR-5195-3p, hsa-miR-384, hsa-let-7b-5p, hsa-miR-340-5p, hsa-miR-4291, hsa-miR-203a-5p, hsa-miR-6801-5p, hsa-miR-449c-5p, hsa-miR-8485, hsa-miR-506-3p, hsa-miR-3159, hsa-miR-766-5p, hsa-miR-203a-3p, hsa-miR-214-5p, hsa-miR-4717-5p, hsa-miR-29b-3p, hsa-miR-3915, hsa-miR-4643, hsa-miR-6790-3p, hsa-miR-497-5p, hsa-miR-7152-5p, hsa-miR-30a-3p, hsa-miR-548n, hsa-miR-4724-5p, hsa-miR-129-2-3p,
hsa-miR-603, hsa-miR-888-5p, hsa-miR-22-3p, hsa-miR-5739, hsa-miR-34a-5p, hsa-miR-551b-5p, hsa-miR-124-3p, hsa-miR-372-5p, hsa-miR-4482-5p, hsa-miR-512-5p, hsa-miR-4662b, hsa-miR-204-5p, hsa-miR-193b-3p, hsa-miR-6871-3p

microRNA set: FBXO family protein binding (GO:0098770)
